GO term: microglial cell activation involved in immune response
Species: Sus scrofa
Database: Gene Ontology annotations
Description: The change in morphology and behavior of a microglial cell resulting from exposure to a cytokine, chemokine, cellular ligand, or soluble factor, leading to the initiation or perpetuation of an immune response.
Identifier: GO:0002282
Parent terms: is a microglial cell activation; is a macrophage activation involved in immune response
Aspect: biological process
Evidence codes: IEA electronic annotation

Genes annotated directly (3):
- CX3CR1 (C-X3-C motif chemokine receptor 1): involved in, IEA
- TREM2 (triggering receptor expressed on myeloid cells 2): involved in, IEA
- TYROBP (transmembrane immune signaling adaptor TYROBP): involved in, IEA
